Relations of Homo sapiens RTEL1-TNFRSF6B in curated interaction databases, through Pathway Commons

RTEL1-TNFRSF6B interacts with HNRNPH1 (BioGRID) [PMID 26760575]; PTGES3 (BioGRID) [PMID 35271311].